Organism: Homo sapiens
Source: miEAA, miRBase Seed family mature

microRNAs (1):
- hsa-miR-4497

microRNA set: UCCGGGA
